Disease: Diamond-Blackfan anemia 16
Species: Homo sapiens
Database: Rat Genome Database disease ontology annotations
Description: A Diamond-Blackfan anemia that has material basis in heterozygous mutation in the RPL27 gene on chromosome 17q21.31.
Identifier: DOID:0111893
Synonyms: DBA16; RPL27-RELATED CONDITION; RPL27-related Diamond-Blackfan anemia
Parent terms: is a autosomal dominant disease; is a Diamond-Blackfan anemia
Evidence codes: IAGP association of genotype and phenotype

Genes annotated directly (1):
- RPL27 (ribosomal protein L27): IAGP from ClinVar; IAGP from OMIM; IAGP from ClinVar PMID:25741868; 1 more
